nonautoimmune hyperthyroidism
Homo sapiens, Rat Genome Database disease ontology annotations

A hyperthyroidism that is characterized by passive transfer of maternal autoantibodies and that has material basis in heterozygous mutation in the thyroid-stimulating hormone receptor gene (TSHR) on chromosome 14q31.

Identifier: DOID:0081101
Synonyms: nonautoimmune hyperthyroidism, autosomal dominant; nonautoimmune hyperthyroidism, congenital; Toxic Thyroid Hyperplasia, Autosomal Dominant
Parent terms: is a autosomal dominant disease; is a hyperthyroidism
Evidence codes: EXP inferred from experiment; IAGP association of genotype and phenotype

Genes annotated directly (2):
- TSHR (thyroid stimulating hormone receptor): EXP from CTD; IAGP from OMIM; IAGP from ClinVar PMID:11442002; 2 more
- TSHR-AS1 (TSHR antisense RNA 1): IAGP from ClinVar PMID:11442002; IAGP from ClinVar PMID:9589634
